Kinase: JAK1 (Janus kinase 1)
Species: Homo sapiens
Database: KEA3, STRING library
Content: functional partners from STRING

Associated proteins (1882):
FOXO1 DOCK6 FMR1 HGF PPEF2 FOXL2 CLINT1 RHOB LLGL2 ITSN2 PDCD1LG2 H4C6 MELK CSF3R HDAC9 ALG6 MAPKAPK5 WAPL CCL17 SPI1 RAB5A IL11RA INSR LRIT1 RAB25
DUSP4 AKT1 PDGFRA ARF6 TYROBP RHOBTB1 ARF3 PP2D1 TET2 PPM1A PRKCZ CSF2RA PTPRN2 PDZD7 TXK CASP7 FCHO2 TGFB1 CSF1 EFNB1 H4C8 RPS6KB1 AREG SELE FANCA
HSPA6 GATA4 IFNL2 ARL14 PDCD1 RSAD2 NOD1 RRAS RELB HDAC6 DLG4 SP100 HEY1 PIAS2 DVL3 ICAM1 NFKBIA GH1 RHOC MYL2 TAB2 ATP1A1 SKP1 PLEC LCK
UBE2B NES TRADD ESR1 RGS13 TRIM33 PICALM WASL CDKN1A FAS INHBA CALR CUL1 SH2D1A CD8A CDH2 SHC2 WNT5A RHOU SGMS1 IL2RG MYCN SASH1 RAD51B NCR1
PCSK5 NAE1 U2AF1L4 PDK2 GRAPL CUL2 PIAS3 AXIN2 BAZ2B ECT2L PPIA KIF11 APOBEC3G NCOR1 MBP ZFYVE1 ISG15 HRAS ADPGK NOTCH1 YTHDC2 PPP2CB TSHR IGSF22 MECP2
SELL BCR BCL3 MAPKAPK2 FGFR1 TLK2 CDKN3 NFKBIB IKZF3 RAC3 IRF8 FANCG NCK1 ENO2 SLC6A7 SHC4 ACKR2 YWHAH MIB1 DIRAS1 DUSP10 RNF215 TNFSF11 IFIT5 HNF4A
HSPA5 CD33 ARL10 RCC1L OAS2 CLIC4 RAB7A IFI27 NFATC2 UBE2H FES TAL1 NOTCH3 NUMBL CCNB1 CREB1 NUP214 CDA DECR1 PRDM10 RHOBTB3 SIL1 ETS2 TLR6 PIAS1
TNS3 CRP ITSN1 G3BP1 C1QBP PAK2 PTPRE HMGA2 DERL2 CHKB CD247 ALG11 PTPRH MAP2K5 DNTT RAB5C CHRNA6 CASK IL3 FANCC SHB H4C14 TJP1 DTX3L NME1
PI3 TNFAIP3 CXCL1 SLC5A5 IL13 RAG2 TGM2 PSMB8 ARRB1 PPM1N SHANK2 PAK4 WDR70 CALM3 BRD2 ALB IL11 STAT6 MAPK8 ARL15 EGFLAM ITGA2B IFNAR1 NR3C1 CNOT3
UAP1 AXL PELI3 ATAD2B IL36RN ZP3 NSD1 CCND3 MAF CDH1 ID2 GYS2 S100A10 XRCC6 FMNL1 HBEGF IL27RA CFTR PIM1 RETNLB TOP3B FZD2 TRIM28 CSF2 MAPK10
PLCH2 NCKAP1 CMTM6 SMAD5 CSH1 VPS35 FRAT1 BST2 ANXA2 LRRC4 UBE2D2 WNT2 DLG5 FGF18 ETNK1 RGS14 RPS6 NHERF4 IL17A EPM2A CD69 KIF5B PARD6B LRPPRC FADD
CREBBP TOX NRAS TSSK6 LEF1 LLGL1 ALG2 RPL10L SOCS6 CSN2 UBE2D1 PAPLN ATF3 PLCB3 TRAF4 BUB1B-PAK6 GLI3 CD40 NKX2-1 PML SCAF8 CD276 CISH TEC ASXL1
SEC31B GDF6 IL6ST WAS NELFCD PDLIM7 CXCL10 NF1 RPL10 RHOBTB2 CD72 GSK3B CTNNB1 DUSP12 CDKN2D LTK PIK3C3 CD46 FHDC1 TRAF3 HCST RGS16 FKBP4 TTC4 CBLC
ROCK1 CACNA1G CCNE1 SPRED1 SRC PPP3R1 FKBP1B PPM1B CD22 PLCG1 EFNA1 H3-4 GFER LRRC1 PTGS2 PRKCB PNPT1 TRIM21 TNFRSF9 IL15 IFITM3 RGS1 RHOD IL10RB CCND2
GP2 PATJ CRLF3 PPP3CB UNCX TBKBP1 DERA IL16 AZI2 ERLEC1 MRC1 ZC3HAV1 USP13 SP1 IL37 IGF1R CAMK2A ADRA1D PTPN13 IL23A EGF PPM1D INPP5D TRARG1 UBA3
LEFTY1 IGF1 SLC2A1 H4C4 CXCR2 RASD2 EIF4G2 RABGEF1 IL3RA PIK3C2G PTK2B JAKMIP1 FLG2 IFNL3 PRL BMP3 UBA7 SOCS1 WRN PPP3CC CAT PTPN21 ZP4 ADORA2B TMED2
TRIB3 PTPRQ SST FGF13 STAM TRIB2 LGALS9 ACTG1 STAT2 LYL1 MAP3K6 IL19 NEDD4 ARID1B GPN2 JAK2 ITGA2 DPM1 GHR CXCL11 PPM1E DUOX2 CCL20 UBE2O DNAJC27
GGT2P KAT2B UBR2 TNFSF4 TGFB3 RASGRP3 HELZ2 RAB2A FOXO4 INHBC NME1-NME2 FRS2 PIM2 IFNA6 DNM2 HMOX1 RAD51C IDH2 RND2 HSPA1A VAV3 IL18R1 SOCS5 PIK3CB WT1
NOX4 CBX5 INPP5B IL6R ATF2 ABI3 RAB14 H4C15 PTPRR AGTR1 RASGRP1 FGF2 SH2B1 SMARCA4 IL1R1 ASIP TAB1 PLCL1 ERAS ATR TSG101 CNTFR LDLR LEPR APP
DSP TLX1 CXCL5 IL17RC CCL26 HLA-B SMARCC2 PLAU ARAF TICAM1 FN1 SOD2 GNAQ IPMK CTCF CEBPB CCRL2 CASP8 BRD4 TRIM24 NOS3 PSMB9 GAB1 E2F5 LMO1
NCK2 EIF2AK2 SOCS2 CALM1 BPTF RICTOR PPP1CA FOXO3 USP2 MAPK15 UGCG ARL16 TNF MLLT3 MALT1 PDE4A TAF5L CD1D PARP14 EHMT1 ARL4A TIRAP STAT4 MDK PRM2
CEL CXCR3 BMP10 CYBB RAB42 CCR2 IL33 ARL5B JAG2 MAP2K6 DUSP7 PRF1 GDF11 CXCL13 PCDHA9 TXNIP CDC25A OAS3 HPGDS PSMB10 H4C3 KLF5 B3GNT3 DAAM1 CASP1
ABI1 TBX1 SPEN APAF1 HLA-A ETNK2 CCNA2 ITK KIF3B PXN DDX53 PPP2CA SHH IFNA7 EBI3 IGFBP3 IL23R CYLD ENO4 TGFBI IGFBP5 IRF7 PRKACA CXCL9 ZFYVE19
PTPRU PRKCA RHOG GHRL IKBKG CDKN2C PARD6A XBP1 ITGAE PKLR CS UBE2E1 RAD51D BMP2K LPAR6 GDF15 CRHR2 AMH WNT3 APOA1 WEE1 GABBR2 GDF3 ATM SNRPA1
SFN FKBP10 RDX BCL6 PBRM1 USP18 EIF4G1 TNFSF10 SATL1 IL4 LNX2 ILKAP NUMB TLR2 IL18 NR0B2 PTPRT IL22RA2 ZEB1 CDK2 SYNJ1 CALM2 PAK1 NR5A1 CLIC5
HSPA8 MTPN HCK ZAP70 NOS2 EPOR IFITM1 PNISR PPRC1 CAV1 IFNLR1 CASP3 IRAK4 RAP2A XIAP LRP8 GDF5 EVPL DDX41 IL6 PPM1F CASP4 DUSP2 TAF7 KANK4
PDZD11 SYK CD4 MAPK13 ETV6 IFNA5 IL22RA1 INHA ADAM10 DLL4 IGHV3-43D FKBP15 WNT9A IDO1 TRIM41 HNRNPK CASKIN2 LGALS4 SNRPA ATG4C PTPRA TRAF6 THBS1 TRIB1 TNFRSF10B
TSSK3 RAP1A KIF3C DOCK7 IL1RN ALK TNFRSF4 TERT H4C16 CDKN1B VAV1 PELI2 TNK1 CBL FKBP1C PARP9 KMT2D P4HB IL4R RAC1 BRWD1 VIL1 MAP3K1 RASD1 TP53RK
IL20 ANKHD1 ALMS1 GATA3 DLG1 TNFRSF13C BIRC5 MSTN EFNA2 MTOR RNF125 E2F2 SUZ12 CFL1 ANKRD17 TBX21 IHH IL9 STING1 CXCR4 BMP7 CD74 BRWD3 BCL11B IL20RB
PPM1K ERBIN IL2RB MAP2K1 MSH2 DOK6 MLLT10 CHIA APCS PIDD1 HSP90AB1 SLC40A1 CCL2 HOXA9 PPARG IL17RA CLCF1 UBE2R2 CCL27 USP14 TRIM25 GRAP CRLF1 LONRF2 GDF7
SYNJ2BP ARL11 TCF3 EPB41 FLT3LG IL12RB2 CCL7 GAK RGS17 CD163 ALG1 DLG3 PPP6C FRS3 JAKMIP2 CD34 CARD11 ARG1 GFI1 BIRC6 TGFBR2 PPP2R5C YWHAE INS FKBP1A
TRIM56 RELA PTPRC FLT3 NOD2 MIF BAD PPP2R3B CH25H ARL1 IGF2 OCA2 DERL1 AGRN CRKL PTPN5 IL31RA F3 CDK4 NGF TLX3 RHOF CAP1 BIRC2 FYN
DMC1 GATA6 IFNGR1 NAV3 PDE4D CSH2 FCER1G KIAA1614 MAPK7 ATXN2 BMP2 ENO3 IKZF1 PPP4C ANTXR2 CLIC2 UBR5 WDTC1 RB1 CXCL2 IL27 NHERF2 NME8 RGS9 IFNA1
CXCR1 PTPN1 GATA2 HPRT1 ACTB TNFRSF8 SAMSN1 IL5 ABCA3 DLL1 LNX1 VEGFA RGS7 GDF9 SMARCB1 ERBB4 FCGR1A DIAPH2 DVL1 ILK RBPJ SLC67A1 CSF2RB NCOA2 POLR3B
PRMT5 CD79A BTK NEDD8 KRAS TSC2 FLT4 ADAR PTPN4 GNGT1 FMN2 CCL22 SPN IFIH1 PPM1L BMP8B UBE2D3 RAPGEF1 CD2 TLR1 ITGB3 WNT9B CAMK2D H3-7 EZH1
UBASH3B IFNA8 RBM17 RHOH SASH3 FOXP1 MMP3 SFTPB IL20RA IL17F RACK1 EFNA5 RHOQ FKBP7 IL17RB PIK3R2 BLM AKT3 GGTLC3 RGS11 HAND2 GLMN PTPN9 PRLR RASL10B
MICA CNKSR1 RASL11A H4C1 NFKBIE IRS4 IFIT2 EFNB3 TLR3 ATG5 PREB ARIH1 MSN PTPRM SLC11A1 SDHC RAF1 PLAUR PTGER3 IL13RA2 NME2 EIF4B BCL2L1 MAP2K2 GNAI2
CXCL12 SGK1 STAT5A IRS1 RGS4 PLCZ1 TRAF5 SMARCA2 WNT1 SEC61B TGFB2 CLEC16A ZEB2 FANCE CDC42 ZNF282 NFKB2 DHODH HMGB1 RIOX2 HUNK PECAM1 GRIP1 UBE2Z CBX1
SOCS3 CFB NFKBIZ TRIM6 BRCA2 MYF6 PTPA INPP5K CTDSPL2 UBE2K FKBP3 DOK2 MRAS DHH FRAT2 OS9 STAT5B DUSP6 VDR PAK5 MAP3K11 RAB12 DERL3 PKM HSP90B1
TMED10 FASLG PPP2R5A NPY IL13RA1 VPREB1 GOPC ITGA5 GRB2 UAP1L1 ZNF618 BHLHE41 APLNR KMT2A AIM2 IL15RA TIMP1 PTPN6 PPP2R5B CHEK1 INS-IGF2 NFIL3 GAB2 TP53 GCM2
UBL3 TRAT1 MMP13 GBP2 PPEF1 ARL8A PROM1 H4C13 B2M FKBP14 IL26 RHOV CD38 TSSK1B MYC PAX5 SMAD7 MEF2A PTK2 UBE2N TSSK2 AFF1 PIK3CD JUND CD1C
RGS3 NMI MX1 TNK2 SNAI1 RAB11A PCSK6 DAXX RERG SELP TRRAP GLI1 RHEB CLIC6 AXIN1 H4C5 NFATC2IP PDGFA ANGPTL3 DOK4 STAT3 CCL19 PLCB1 IRGM BRD3
MAPK11 TRIM23 CLIC1 E2F3 PLCE1 UBE2S RHOA AHI1 MYH8 ATXN2L BCOR ARL13B ADORA3 JUN IRF9 PTPN23 SOCS7 TCF7L2 FMN1 PDPK1 LYN EPO RASL12 MAP1LC3B KLRK1
EFNA4 ANXA5 TLR10 ELF1 UBE2U YWHAG GDF1 GATA1 CNTN5 SHC1 SETBP1 ABL2 RBL2 CGAS IGHV3-11 CHP1 RAB11B INPP5E TLR4 INPP5J KDR CLIC3 ARL3 CUL4A CAP2
DUSP1 F10 PTPRJ PTPRD RUNX3 IFNA21 DLG2 DUOX1 CD28 CLGN IFI16 USP1 PELI1 EYA4 CCR6 PRKDC HERC6 DDX3X OSMR MSL2 RNF7 TLK1 FOXM1 MUC1 EFCAB7
SIRT1 ARF5 CDKN2B UBE2J1 CLPTM1 PIM3 ADAMTSL1 NUCB1 BDNF MAGI3 ITGAX RRAD MAGOH ARID1A JAK3 TRIM8 RALA IGFBP7 BMP5 YME1L1 SRSF2 H4C12 RND3 IFNA4 SH2D1B
SSBP2 IFNA2 LEPROT IFNB1 MYOG PLCD4 FKBP5 PPP2R3A PTPRZ1 UBE2L6 EPAS1 NF2 IL22 F2 OSM SMAD2 PIK3R3 H4C2 SETD1A GPT IL17D PTPRG YWHAQ ARF1 ITGAM
HSPG2 IGHV4-38-2 NLRP3 CCL11 NFATC1 MPO PIGA S100B STRN3 ELOC AFAP1 CNTF ETS1 BRAF PRRT4 JAKMIP3 IFNA14 CCR3 APOE E2F1 PHIP UGP2 CD68 RABL2A ADORA1
DUSP3 PAX3 ARL9 PAK3 IFNA13 CCR1 IL9R CUL5 TFRC BCL2L11 PTAFR IRF3 HSPB2 TBK1 RAP2B PTPN22 CXCL8 IFNL1 IL2RA SOCS4 MPDZ GHDC MYOD1 CSF1R PPM1G
CUEDC2 IL1R2 DVL2 ICE2 PIK3CA HAMP RAP1B CRK IRF4 IL12RB1 PARP16 UBR4 SPNS1 SLC32A1 LEP ENO1 MAPK14 ABL1 RND1 LMO4 CAMK2G PLSCR1 EPRS1 C8B FBXW10
ARL17A USP41P CXCR5 UBE2D4 EIF4EBP1 UBE2W HERC5 GRK2 CDK6 PFKFB2 RGS20 BMP8A DSTN FER LOX NFE2L2 PPP5D1P RAG1 IL7 IL12B IFI44L EIF4G3 IFNAR2 CYTIP RHOT2
CYCS IDH1 PLCL2 TAGLN IKZF2 ARL5A PTPN3 CCR9 HSPB1 GNAS KIF16B BECN1 CHKA TRIM32 RGS2 PTPRK BMP6 YAP1 KLF4 ITGB1 U2AF1 ABI2 CBLB ABCA1 TRPS1
HMOX2 ERBB3 CCL5 NAV2 ARID2 SEL1L2 RUNX2 SLC2A4 TNP2 SNX8 KDM5B DOK3 RPTOR TAMALIN VAV2 MICB RHBDL3 RGS6 FKBP2 GABBR1 PIK3C2B GRID2IP PTPRB FBXW7 LEFTY2
UBA1 VEGFC PDP1 SH2B2 ARHGEF3 ROS1 USP5 CIITA SRRT ERBB2 VRK3 EGFR CIB1 TLR7 MAPK4 EIF4ENIF1 SIN3A PRKCD FGF1 PTPN14 RAB7B CD44 CCL3 RGS12 SETD2
KMT2C CD274 BANF1 ZNF384 REM1 G3BP2 POU5F1 SOS2 TAF5 H4C9 ANK3 MPL USP32 IL10RA PTPRN PPP2R1A PLCB4 GRB10 GBP1 DICER1 FAM174C DOK5 HDAC2 SH2D3A HAVCR2
KMT2B HIF1A BCL10 MX2 PDP2 EBF1 FCGR2A ASPG OCRL TLR8 IGHV3-15 RASGRF1 MAVS CSNK2B DNMT1 A1BG MRPL16 CASP9 KIDINS220 RASGRF2 STAM2 VCAM1 PCM1 UBE2C PTPN20
P2RY8 SNRPD3 RAB39B FKBP6 PTS CABYR PLA2G4A ATP7A BLNK SMPD1 SAMD5 KIF13A KPNA1 FLT1 RIGI RGS21 PTPRS STAT1 PRMT1 PPP1CB CYP3A4 IRS2 SKP2 PHF6 CCL24
NEDD4L TRAP1 MFSD1 RESP18 SLC38A7 RGS18 TENT5A CRB1 PLEK PRKCE PLG CD5 BMI1 TMEM38A GYS1 AR PTPN18 RPL22 GUK1 TRAF2 GORASP2 PTPN2 PIK3C2A FOXP3 GATA5
SCRIB CRLF2 RIT2 MIB2 ADRA1B GDF2 GEM HACE1 E2F4 ISG20 CLEC7A HSPA4 UBE2E2 RNF43 IRF5 TSSK4 PI4KB A1BG-AS1 FASN EGR1 PHLPP2 APC2 TOP1 PASK REN
PTPRO QKI ALG1L2 MYD88 HDAC1 RIT1 PTPN7 PARD6G DUOXA2 ISL1 PBX1 KLF2 HSPA2 LCP2 STK11 PRKAA1 EFNA3 PAG1 TOP3A MCL1 IFNA17 POTEF PPP2R5D ARL6 EXOC3L1
MAS1 POLR2B LRCH3 SP140L FOXD3 CD27 HSPA1B PARP1 IREB2 CD80 CCND1 SP140 CAVIN1 ELOB RAB39A SHC3 MMP2 CTLA4 ITGB2 MS4A2 IL10 RGS5 WDR64 KIF3A H2BC1
INPPL1 TNFRSF1A NFKB1 IRAK1 TRAF1 TNFRSF1B PCSK9 IL2 INF2 EFNB2 FRK PPARGC1A ALG1L1P MYSM1 EID1 E2F8 WDFY2 IFNA10 CCN2 ARF4 CCL4 RHOT1 ITPKA ITPKC TMEM125
CACNA1C EHMT2 OAS1 FOS NPM1 GRAP2 JUNB BMP4 WHRN GLIS2 RAP2C IFNA16 CCDC124 RGS19 LRGUK IFIT3 IFIT1 BCL2 IL7R IRF2 NOC2L FCGR2B RASL11B SEL1L YWHAZ
PGR AHCYL1 EYS YES1 PIAS4 RETN GRB14 PDE4B PIK3CG MAP2K4 KEAP1 HCRT TNFRSF10A FKBP9 PI4KA SNAI2 PTPRF R3HCC1 RAD51 TSLP NHERF1 KDM5A CDK8 DNMT3A FURIN
UBE2I IL5RA ELP2 MITF YWHAB SRF RAC2 NCAM1 TNS2 PLCD3 HFE INHBE RORC REL EDA CCR7 SHANK1 API5 MAPK3 CACHD1 NTF3 CD24 AGO2 NOTCH2NLA LIF
BMX AK4 IL21 RNASEL POLR1B CCR5 GAST CTSB RET SMAD9 HLA-C EIF3L EZH2 RRAS2 ZBTB33 ZNF622 POLE PLCB2 H4C11 MAPK1 UBE2L3 ACTR2 REM2 SLC11A2 LRIT3
USH1C CFL2 ITGAL CD209 WNT3A CPLANE2 PARK7 UBE2T KDM6A DHX58 EIF4E PLCG2 FANCF LRRIQ1 TXN SOX2 MAPK6 TRIM22 PRKAR1A DAAM2 HSPD1 AGT IGLL5 IL12A PPP2R5E
PDZD2 PDZK1 MAPK9 KIF13B SMO ABCG2 RALB IL1A HGS ARL17B PLCH1 PDGFRB DUSP22 CRB2 RPL5 LRRC7 CERS1 KIF23 CDKN2A RASL10A SMURF2 PRDM1 IL21R GZMB TNS1
IFI35 EP300 HSPBP1 LIFR PTPN11 MEF2C MAPK12 PLCD1 IFI6 PIK3R1 PTGS1 DNAJC6 APC ANK2 DIRAS2 RGS10 TAF7L ARL8B WASF3 FANCD2 MMP1 IFNGR2 MMP14 CD83 FOSL1
BCAR1 PPP5C FOSL2 SPP1 ATIC BIRC3 MAP2K7 SMAD3 CTF1 HSP90AA1 INTS1 NANOG IFITM2 RAB2B CEBPA LAG3 AGO4 CDC34 RHOJ IL1B CD19 RHEBL1 CD40LG EML4 PTPN12
USP6 FRMPD2 IGDCC3 KIF24 RAB4B MEF2D ITPKB CDC25C CD86 TLR9 ATAT1 DOK7 ARL5C EIF4A3 ADA EPS15 RARA NIM1K TANK TNFSF13B MAP3K5 IRF1 JAG1 MMP12 IFNG
CUL3 TYK2 SDCBP INHBB CANX GAPDH BAK1 DIRAS3 PTEN KCTD17 RERGL LZTS1 PARD3 SGK3 CCNE2 OASL GGT1 POSTN KIT MFF THPO MET AHR NTF4 XRCC3
DOK1 SULT2B1 PARD3B UBE2A RAB4A PPTC7 CTTN ANGPT1 FGFR3 CCL21 PRKAA2 ARL4C SOS1 STK40 WNT4 CFLAR FKBP8 GDF10 LMO2 GABRR3 ADORA2A FKBP11 DUSP5 RGS8 LRRK2
PLAT TRAF7 UBL4A PTCH1 IRF6 MYL9 C8A IL31 MAP3K15 BMP15 MYB SH2B3 KITLG HSPB3 CAMK2B HSPA1L VAPB ROCK2 GRIP2 IL24 ADAM17 SERPINE1 SMARCC1 UBE2G1 SLC25A16
S1PR1 ECD VAPA DROSHA SMAD4 KDM6B CLIP4 PPP3CA BRCA1 RABL2B EZR ARL4D IL32 IFI44 ST13 RPS6KB2 TLR5 EYA1 SYNJ2 FGFR2 TMPRSS6 PPP1CC CSF3 UBE2E3 MDM2
SEC31A UBA6 MMP9 TNFRSF18 NOTCH2 YY1 NODAL
